Organism: Rattus norvegicus
Source: Gene Ontology annotations
Aspect: molecular function
Evidence codes: IDA direct assay; IEA electronic annotation; ISO sequence orthology

Genes annotated directly (4):
- P2rx1: enables, IEA; ISO
- P2rx3: enables, IDA PMID:7566119; IEA; ISO
- P2rx4: enables, IDA PMID:12819199; IEA; ISO
- P2rx7: enables, IDA PMID:8614837; IEA; ISO

Genes annotated directly: enables, IEA (4):
- Hcar2 (hydroxycarboxylic acid receptor 2)
- P2rx2
- P2rx5
- P2rx6

Further genes annotated to more specific terms (11):
Ptafr, P2ry6, Gpr87, P2ry13, P2ry4, P2ry2, P2ry1, P2ry14, Gpr34, Gpr171, P2ry12

GO term: purinergic nucleotide receptor activity
Combining with a purine nucleotide and transmitting the signal from one side of the membrane to the other to initiate a change in cell activity.
Identifier: GO:0001614
Synonyms: purinoceptor; purinoreceptor
Parent terms: is a nucleotide receptor activity
Child terms with annotated genes: G protein-coupled purinergic nucleotide receptor activity (11)
